Organism: Homo sapiens
Source: miEAA, NPInter mature

microRNAs (8):
hsa-miR-299-3p, hsa-miR-760, hsa-miR-4296, hsa-miR-4265, hsa-miR-3139, hsa-miR-4322, hsa-miR-345-5p, hsa-miR-532-3p

microRNA set: VTN
